Gene list: Anovulatory (Finding)
Species: Homo sapiens
Database: Harmonizome dataset DisGeNET Gene-Disease Associations
Link: https://www.disgenet.org/browser/0/1/0/C0429468
Set type: disease
Association: gene-disease associations curated from genetic association studies
Measurement: genetic association by data aggregation from genome-wide association and other genetic association studies

Genes (53):
- ESR1 (estrogen receptor 1)
- FSHR (follicle stimulating hormone receptor)
- INS (insulin)
- IRS1 (insulin receptor substrate 1)
- OXTR (oxytocin receptor)
- EPHA7 (EPH receptor A7)
- KISS1R (KISS1 receptor)
- VEGFA (vascular endothelial growth factor A)
- IL1B (interleukin 1 beta)
- NPPC (natriuretic peptide C)
- INSR (insulin receptor)
- GNRHR (gonadotropin releasing hormone receptor)
- PAPSS2 (3'-phosphoadenosine 5'-phosphosulfate synthase 2)
- NR3C1 (nuclear receptor subfamily 3 group C member 1)
- ADIPOQ (adiponectin, C1Q and collagen domain containing)
- PHB1 (prohibitin 1)
- AOPEP (aminopeptidase O (putative))
- MMP9 (matrix metallopeptidase 9)
- NEUROG3 (neurogenin 3)
- ATG14 (autophagy related 14)
- F12 (coagulation factor XII)
- CYP2B6 (cytochrome P450 family 2 subfamily B member 6)
- PTEN (phosphatase and tensin homolog)
- RUNX3 (RUNX family transcription factor 3)
- SQSTM1 (sequestosome 1)
- BRD2 (bromodomain containing 2)
- TRH (thyrotropin releasing hormone)
- LHCGR (luteinizing hormone/choriogonadotropin receptor)
- CYP11A1 (cytochrome P450 family 11 subfamily A member 1)
- NPR2 (natriuretic peptide receptor 2)
- AMH (anti-Mullerian hormone)
- BMP15 (bone morphogenetic protein 15)
- PRL (prolactin)
- PGR (progesterone receptor)
- ATG5 (autophagy related 5)
- CYP19A1 (cytochrome P450 family 19 subfamily A member 1)
- MAP3K8 (mitogen-activated protein kinase kinase kinase 8)
- DRD2 (dopamine receptor D2)
- DRD3 (dopamine receptor D3)
- GDF9 (growth differentiation factor 9)
- STAU1 (staufen double-stranded RNA binding protein 1)
- SH3GLB1 (SH3 domain containing GRB2 like, endophilin B1)
- GABARAP (GABA type A receptor-associated protein)
- ATG13 (autophagy related 13)
- IRS2 (insulin receptor substrate 2)
- MPO (myeloperoxidase)
- SLC2A4 (solute carrier family 2 member 4)
- DENND1A (DENN domain containing 1A)
- RB1CC1 (RB1 inducible coiled-coil 1)
- LOX (lysyl oxidase)
- MAPK3 (mitogen-activated protein kinase 3)
- FURIN (furin, paired basic amino acid cleaving enzyme)
- FOXO1 (forkhead box O1)
